GDP-mannose metabolic process
Arabidopsis thaliana, Gene Ontology annotations

The chemical reactions and pathways involving GDP-mannose, a substance composed of mannose in glycosidic linkage with guanosine diphosphate.

Identifier: GO:0019673
Synonyms: GDP-mannose metabolism
Parent terms: is a nucleotide-sugar metabolic process
Child terms with annotated genes: GDP-mannose biosynthetic process (6); 'de novo' GDP-L-fucose biosynthetic process (4)
Aspect: biological process
Evidence codes: IEA electronic annotation

Genes annotated directly (2):
- GMD1 (GDP-D-mannose 4,6-dehydratase 1): involved in, IEA
- MUR1 (NAD(P)-binding Rossmann-fold superfamily protein): involved in, IEA

Further genes annotated to more specific terms (8):
AT4G30570, MEE31, AT3G55590, GER2, DIN9, CYT1, GER1, PMM
